Organism: Homo sapiens
Source: Alliance of Genome Resources disease annotations
Evidence codes: IAGP association of genotype and phenotype; IEA electronic annotation

Associated genes (2):
- CYP1A1 (cytochrome P450 family 1 subfamily A member 1): implicated, IAGP PMID:14593914
- HDAC2 (histone deacetylase 2): marker via orthology, IEA based on Hdac2 (Rno)

Further genes annotated to more specific terms (39):
CSF2, ACE, CCL5, FOXP3, MUC1, CXCL10, NOS2, MUC5B, MBL2, CDHR3, IL13, CD40, NOS3, CCL22, CCL2, SFTPD, SCGB1A1, MMP9, TNFRSF1B, GZMB, HLA-B, IL1RN, ADRB2, TAP2, CCL17,
CXCL9, IL1B, IL4, CRP, EDN1, TLR9, TNFRSF1A, CD86, CCL7, NOD2, CCL11, MUC5AC, IL17A, CXCL11

Disease: bronchitis
A bronchial disease that is an inflammation of the bronchial tubes. It is caused by bacteria and viruses. The disease has symptom cough with mucus, has symptom shortness of breath, has symptom low fever and has symptom chest tightness.
Identifier: DOID:6132
Synonyms: acute bronchitis; Bronchitides; chest cold; chest infection; chronic bronchitis; CI - chest infection
Parent terms: is a bronchial disease; is a Inflammation; is a Respiratory Tract Infections
Child terms with annotated genes: bronchiolitis (39)
